# taf5

Organism: Homo sapiens
Source: Harmonizome dataset GeneRIF Biological Term Annotations
Set type: biological term
Association: gene-biological term associations from literature-supported statements describing functions of genes
Measurement: association by literature curation

TAF5 RNA polymerase II, TATA box binding protein (TBP)-associated factor, 100kDa. Initiation of transcription by RNA polymerase II requires the activities of more than 70 polypeptides. The protein that coordinates these activities is transcription factor IID (TFIID), which binds to the core promoter to position the polymerase properly, serves as the scaffold for assembly of the remainder of the transcription complex, and acts as a channel for regulatory signals. TFIID is composed of the TATA-binding protein (TBP) and a group of evolutionarily conserved proteins known as TBP-associated factors or TAFs. TAFs may participate in basal transcription, serve as coactivators, function in promoter recognition or modify general transcription factors (GTFs) to facilitate complex assembly and transcription initiation. This gene encodes an integral subunit of TFIID associated with all transcriptionally competent forms of that complex. This subunit interacts strongly with two TFIID subunits that show similarity to histones H3 and H4, and it may participate in forming a nucleosome-like core in the TFIID complex. [provided by RefSeq, Jul 2008] (NCBI Entrez Gene Database, 6877)

Genes (3):
- TAF6 (TATA-box binding protein associated factor 6)
- TAF9 (TATA-box binding protein associated factor 9)
- TAF5 (TATA-box binding protein associated factor 5)
